Organism: Homo sapiens
Source: Enrichr library DisGeNET
Set type: genes associated with a disease
Resource: https://www.disgenet.org

Genes (10):
DPYD, ABCG2, HGF, TYMS, ERBB2, MST1R, MET, UGT2B7, GSTP1, SPHK1

Gene list: Gastrooesophageal cancer
